histone H4K20 demethylase activity
Caenorhabditis elegans, Gene Ontology annotations

Catalysis of the removal of the methyl group from a modified lysine residue at position 20 of the histone H4 protein. This is a dioxygenase reaction that is dependent on Fe(II) and 2-oxoglutarate.

Identifier: GO:0035575
Synonyms: histone demethylase activity (H4-K20 specific); histone demethylase activity (H4K20-specific); histone H4-K20 demethylase activity; histone H4-methyl-lysine-20 demethylase activity; histone H4K20me demethylase activity
Parent terms: is a 2-oxoglutarate-dependent dioxygenase activity; is a histone H4 demethylase activity
Aspect: molecular function
Evidence codes: IBA biological aspect of ancestor; IDA direct assay

Genes annotated directly (1):
- dpy-21 (Lysine-specific demethylase 9): enables, IDA PMID:28867287; IBA
